GO term: protein targeting to membrane
Species: Sus scrofa
Database: Gene Ontology annotations
Description: The process of directing proteins towards a membrane, usually using signals contained within the protein.
Identifier: GO:0006612
Synonyms: protein membrane targeting; protein-membrane targeting
Parent terms: is a protein targeting; is a establishment of protein localization to membrane
Child terms with annotated genes: cotranslational protein targeting to membrane (22); post-translational protein targeting to endoplasmic reticulum membrane (12)
Aspect: biological process
Evidence codes: IBA biological aspect of ancestor; IEA electronic annotation

Genes annotated directly (2):
- ANKRD13C (ankyrin repeat domain 13C): involved in, IBA; IEA
- CHM (CHM Rab escort protein): involved in, IBA; IEA

Genes annotated directly: involved in, IBA (32):
ZDHHC15 ZDHHC20 ZDHHC18 ZDHHC9 ZDHHC1 ZDHHC3 RTP3 ZDHHC22 ZDHHC14 CHML NACAD RTP4 ZDHHC21 ZDHHC2 VPS37D VPS37A LOC102164641 ZDHHC24 RTP2 NACA ZDHHC11 A0A5G2R2A0 VPS37B GOLGA7B RTP5
ZDHHC23 GOLGA7 RTP1 VPS37C ZDHHC7 ZDHHC6 ZDHHC19

Genes annotated directly: involved in, IEA (6):
RAB3IP EXOC4 MYO1C MICALL1 AQP11 NCF1

Further genes annotated to more specific terms (30):
BAG6, CHMP4A, HSPA5, ISG15, LOC102723301, SEC61A1, SEC61B, SEC61G, SEC62, SEC63, SGTA, SGTB, SLC10A3, SRP14, SRP19, SRP54, SRP68, SRP72, SRP9, SRPRA, SSR3, Sus scrofa (pig) Metazoan signal recognition particle RNA (ENSSSCG00000023774.3), Sus scrofa (pig) Metazoan signal recognition particle RNA (ENSSSCG00000024209.3), Sus scrofa (pig) Metazoan signal recognition particle RNA (ENSSSCG00000024387.2), Sus scrofa (pig) Metazoan signal recognition particle RNA (ENSSSCG00000026069.3),
Sus scrofa (pig) Metazoan signal recognition particle RNA (ENSSSCG00000033205.2), Sus scrofa (pig) Metazoan signal recognition particle RNA (multiple genes), TRAM1, TRAM1L1, TRAM2
